CTD Gene-Disease Associations
Organism: Homo sapiens
Source: Harmonizome
Disease-gene interactions from manually curated literature

SST, MEN1, IFNA1 (Vipoma)
KCNJ10 (SeSAME syndrome)
PEX7 (Chondrodysplasia Punctata, Rhizomelic)
CYP2C19 (Tension-Type Headache; A type of headache that last hours with continuous pain of mild or moderate intensity, bilateral location, a pressing/tightening (non-pulsating) quality and that is not aggravated by routine physical activity such as walking or climbing stairs. (Human Phenotype Ontology, HP_0012228))
CIMT (CAROTID INTIMAL MEDIAL THICKNESS 2)
KRT7, PVALB (Adenoma, Oxyphilic)
GJB2, PGD (Cellulitis)
CDSN (HYPOTRICHOSIS 2)
APRT, SLC26A1, ABCB11 (Urolithiasis; presence of calculi in any part of the urinary system (Mammalian Phenotype Ontology, MP_0005360))
BSCL2, PARP2, POLD1, ZMPSTE24 (Lipodystrophy)
ACVRL1 (Osler-rendu-weber syndrome 2)
PLA2G6, MTAP (Nevus)
INDX (Woods Black Norbury syndrome)
IRF6 (Van der Woude syndrome; A syndrome characterized by the combination of lower lip pits, cleft lip with or without cleft palate and cleft palate alone. (Human Disease Ontology, DOID_0060239))
PCSK5 (Mouth Abnormalities; any structural anomaly of the oral cavity (Mammalian Phenotype Ontology, MP_0000452))
PRBNS, SOX9 (Pierre Robin Syndrome)
PGD (Meningitis, Haemophilus)
PCSK5, HOXD13 (VATER association; A syndrome that is characterized by the presence of at least three of the following: vertebral defects, anal atresia, cardiac defects, tracheo-esophageal fistula, renal anomalies, and limb abnormalities. (Human Disease Ontology, DOID_14679))
SERPINA1 (Panniculitis, Nodular Nonsuppurative)
TTR, TNF (Carpal Tunnel Syndrome; OMIM mapping confirmed by DO. [SN]. (Human Disease Ontology, DOID_12169))
LRP5 (Vitreoretinopathy, Proliferative)
JUP, CTNNB1, CDH5 (No-Reflow Phenomenon)
SMAD3, TGFBR2, TGFBR1, AGT, COL1A1 (Aneurysm, Dissecting)
IL10, NLRC4 (Enterocolitis; An inflammation of the colon and small intestine. However, most conditions are either categorized as Enteritis (inflammation of the small intestine) or Colitis (inflammation of the large intestine). (Human Phenotype Ontology, HP_0004387))
TP53, MPO, CAT, KEAP1, NFE2L2 (Keratosis)
CND (Dermoids of cornea)
SOX10 (Yemenite deaf-blind hypopigmentation syndrome)
OFD1 (Joubert Syndrome 10)
BAX, ARC, AKT1, AGT (Hypovolemia; An decrease in the amount of intravascular fluid, particularly in the volume of the circulating blood. (Human Phenotype Ontology, HP_0011106))
ARHI2 (Presbycusis 2)
